Mental retardation progressive spasticity
Homo sapiens, Enrichr library Rare Diseases AutoRIF ARCHS4 Predictions

Set type: genes associated with a disease
Resource: https://amp.pharm.mssm.edu/geneshot/

Genes (200):
UBR4, TAOK2, SBNO2, MAFG, SIRPA, TOM1, ACAP3, ARHGEF10L, CLPTM1, SYMPK, TGOLN2, NUMA1, TOLLIP, ATRN, WDTC1, FURIN, ARL8A, AKT1S1, CIC, PIP5K1C, TMEM127, ATXN2L, GLUD1, RAB5C, RUSF1,
RPTOR, CDC42BPB, SMG5, MYO9B, CD68, ZC3H7B, ACP5, PACSIN2, ZNF865, ABHD12, PRRC2A, KDM5C, TTYH3, CD81, DNAJC5, ABCD1, SEC16A, DPP7, SEC61A1, NPLOC4, ANKRD52, PDXK, BAG6, SQSTM1, PI4K2A,
GRAMD4, MGAT4B, TNS3, KIAA0930, SLC66A2, RAB35, ZNF316, EIF4G1, INF2, DOT1L, NOP9, HTT, MAPK8IP3, VAC14, ATXN7L3, FCGRT, MROH1, ARFGAP1, SBF1, FBRS, TMEM63B, AMDHD2, MCM3AP, PLEKHM2, ABCA2,
PPP1R12C, CTSB, MAN2B1, AGPAT3, CLUH, PI4KA, TBC1D9B, PCNX3, C1QC, TMBIM1, CHPF2, OGDH, SRCAP, GAS7, APH1A, RALGDS, XAB2, RP11-958N24.1, SEPTIN9, CMTR1, INTS1, GRINA, SDF4, IGF2R, RAPGEF1,
CAMTA2, HMGXB3, CTSD, NCOR2, PPP6R2, GNS, CHMP4B, SLCO2B1, SLC36A1, UAP1L1, SUPT6H, ACP2, SLC15A3, NAGLU, USP19, CTSZ, TPCN1, LSS, NEURL4, LRP1, SCAF1, PLEKHO2, PPP6R1, ATN1, CYFIP1,
CENPB, HDLBP, NPC1, PNPLA6, PSAP, ZFYVE26, LAMP1, ILRUN, FLII, SLC4A2, GAK, ANAPC2, SUPT5H, TMEM259, PTPN23, AP1B1, MAFK, ZSWIM8, TLN1, SPTAN1, PLD3, NUCB1, ZDHHC5, MOGS, GAA,
AP5Z1, NFE2L1, CYP27A1, GRN, FAM20C, CLCN7, MAP3K11, DNAJB2, MGAT1, UPF1, MAN2C1, ALDH4A1, SRRM2, USF2, BLTP2, KHNYN, PPP1R9B, MGRN1, PC, INPPL1, PKD2L1, ZNF592, IFI30, DNM2, MINK1,
ABR, ARHGEF2, ARHGAP35, TFE3, PLXND1, TRAPPC10, TBC1D2B, AP3D1, ERF, SRC, ARAP1, WDR81, EMILIN2, ARHGEF11, SLC38A10, MAN1B1, MAPKAPK2, AGAP3, PHRF1, KIAA2013, RXRA, OGFR, PLXNB2, REXO1, AKT1
